Organism: Mus musculus
Source: Alliance of Genome Resources disease annotations
Evidence codes: IEA electronic annotation

Associated genes (1):
- Tnnt3 (troponin T3, skeletal, fast): implicated via orthology, IEA based on TNNT3 (Hsa)

Disease: distal arthrogryposis type 2B2
A distal arthrogryposis type 2B that has material basis in heterozygous mutation in the TNNT3 gene on chromosome 11p15.5.
Identifier: DOID:0111601
Synonyms: DA2B2; TNNT3-RELATED CONDITION
Parent terms: is a autosomal dominant disease; is a distal arthrogryposis type 2B
